Relations of Homo sapiens CDC25A in curated interaction databases, through Pathway Commons

CDC25A interacts with AHCYL1 (BioGRID) [PMID 28675297]; ANKRD28 (BioGRID) [PMID 28675297]; APOLD1 (BioGRID) [PMID 27432908]; APP (BioGRID) [PMID 21832049]; AR (HPRD) [PMID 19013180]; ATXN7L3B (BioGRID) [PMID 27432908]; AURKB (BioGRID) [PMID 31586073]; BTRC (IntAct/BioGRID/HPRD) [PMID 14603323, 14681206, 14752276, 15536641, 15798217, 16338364 and 12 more]; CALR (IntAct/BioGRID) [PMID 28330616]; CAMK1D (IntAct/BioGRID) [PMID 21988832]; CCDC28A (BioGRID) [PMID 27432908]; CCNA1 (BioGRID/HPRD) [PMID 10926775, 27432908]; CCNA2 (BioGRID) [PMID 27432908]; CCNB1 (IntAct/DIP/BioGRID/HPRD) [PMID 1836978, 23397142, 27432908, 28675297]; CCNE1 (BioGRID/HPRD) [PMID 8617791, 9891079, 20530684]; CCNI (IntAct/BioGRID) [PMID 21988832]; CCT8L1P (BioGRID) [PMID 27432908]; CDC20 (BioGRID) [PMID 27432908]; CDK1 (BioGRID/HPRD) [PMID 12411508, 28675297]; CDK2 (BioGRID/HPRD) [PMID 8617791, 16191191, 27432908, 28675297, 30468767]; CDK3 (BioGRID) [PMID 27432908]; CDK5 (BioGRID) [PMID 22899714]; CDKN3 (HPRD) [PMID 9989807]; CHEK1 (BIND/IntAct/DIP/BioGRID/HPRD) [PMID 9278511, 12399544, 12676583, 12759351, 12963847, 15311285 and 3 more]; CHEK2 (IntAct/BioGRID/HPRD) [PMID 10724175, 11298456, 12676583, 12759351, 14559997, 18480045].
CDC25A interacts with CIT (BioGRID) [PMID 31586073]; COPB2 (BioGRID) [PMID 28675297]; COPG1 (BioGRID) [PMID 28675297]; CREBBP (BioGRID) [PMID 27462461]; CSNK1A1 (BioGRID) [PMID 20348946]; CUL1 (BioGRID) [PMID 12234927, 14603323, 14681206, 14752276, 15536641, 27432908]; CUL3 (IntAct/BioGRID) [PMID 21988832]; CUL4B (BioGRID) [PMID 27462461]; CUX1 (HPRD) [PMID 11584018]; DCAF4 (BioGRID) [PMID 30945288]; DCAF7 (BioGRID) [PMID 28675297]; DCAF8 (BioGRID) [PMID 27462461]; DDB1 (BioGRID) [PMID 27462461]; DLGAP3 (BioGRID) [PMID 28675297]; DMD (IntAct/BioGRID) [PMID 21988832]; DNAJC10 (BioGRID) [PMID 27432908]; DUSP7 (BioGRID) [PMID 27432908]; DUSP8 (IntAct/BioGRID) [PMID 21900206]; E2F1 (BIND) [PMID 12808131]; EEF1A1 (IntAct/BioGRID) [PMID 21988832]; EGFR (BioGRID/HPRD) [PMID 11912208]; EGLN3 (IntAct/BioGRID) [PMID 26972000]; EP300 (BioGRID) [PMID 27462461]; FAM193B (IntAct/BioGRID) [PMID 21900206]; FAM91A1 (BioGRID) [PMID 27432908].
CDC25A interacts with FBXO11 (BioGRID) [PMID 35582896]; FBXW11 (IntAct/BioGRID/HPRD) [PMID 14603323, 14681206, 15798217, 16338364, 22017875, 25332235 and 10 more]; FGF21 (IntAct/BioGRID) [PMID 21988832]; FHL1 (BioGRID) [PMID 28094252]; FOXM1 (BioGRID) [PMID 23240008]; FTH1 (IntAct/BioGRID) [PMID 21988832]; FZR1 (BioGRID) [PMID 12234927, 19477924, 33306668]; GOPC (BioGRID) [PMID 27432908, 28675297]; GTF2I (BioGRID) [PMID 27432908]; H2BC9 (IntAct/BioGRID) [PMID 30021884]; HDAC11 (BioGRID) [PMID 26967250]; HDAC3 (BioGRID) [PMID 27462461]; HLA-C (IntAct/BioGRID) [PMID 21988832]; HNF4A (BIND) [PMID 14988562]; HRAS (DIP/HPRD) [PMID 7744247]; IL3RA (IntAct/BioGRID) [PMID 21988832]; IPO5 (BioGRID) [PMID 27432908]; KCTD12 (BioGRID) [PMID 28675297]; KPNA4 (IntAct) [PMID 37219487]; LMO2 (IntAct/BioGRID) [PMID 21988832]; LRPPRC (BioGRID) [PMID 28675297]; LRRK2 (IntAct) [PMID 24947832]; MAP3K5 (BioGRID/HPRD) [PMID 11416155]; MAPK1 (BioGRID) [PMID 28675297]; MAPK14 (BioGRID) [PMID 12963847].
CDC25A interacts with MAPKAPK2 (IntAct) [PMID 17292828]; MAX (BIND) [PMID 12808131]; MCM3AP (IntAct/BioGRID) [PMID 21988832]; MCM6 (BioGRID) [PMID 28675297]; MCMBP (BioGRID) [PMID 28675297]; MTA2 (BioGRID) [PMID 28675297]; MTAP (IntAct/BioGRID) [PMID 21988832]; MYC (IntAct) [PMID 37219487]; NAA10 (IntAct/BioGRID/HPRD) [PMID 16189514, 26967250]; NAA11 (IntAct/BioGRID) [PMID 32296183]; NCOR2 (IntAct) [PMID 37219487]; NFKBIB (IntAct/BioGRID) [PMID 21988832]; NFYA (IntAct/BioGRID) [PMID 21988832]; NPLOC4 (BioGRID) [PMID 24429874]; NUP188 (BioGRID) [PMID 28675297]; NXF1 (BioGRID) [PMID 22658674]; ONECUT1 (BIND) [PMID 14988562]; PDIA3 (IntAct/BioGRID) [PMID 28330616]; PEX19 (IntAct/BioGRID) [PMID 21988832]; PIM1 (BioGRID/HPRD) [PMID 10373478]; PIN1 (BioGRID) [PMID 18062707]; PKM (IntAct/BioGRID) [PMID 24606918, 27485204]; PNMA2 (BioGRID) [PMID 28675297]; POLR1D (IntAct/BioGRID) [PMID 21988832]; PPM1G (IntAct/BioGRID) [PMID 28330616].
CDC25A interacts with PPP4R2 (BioGRID) [PMID 28675297]; PPP4R3A (BioGRID) [PMID 28675297]; PRC1 (BioGRID) [PMID 31586073]; PTP4A1 (BioGRID) [PMID 27432908]; RAD23A (BioGRID) [PMID 27432908]; RAF1 (IntAct/DIP/BioGRID/HPRD) [PMID 7644510, 7744247, 9230211]; RBBP7 (BioGRID) [PMID 28675297]; ROCK1 (BioGRID/HPRD) [PMID 14657354]; RPS27A (HPRD) [PMID 10827953]; SCYL1 (IntAct/BioGRID) [PMID 21988832]; SFN (BioGRID) [PMID 27432908]; SKP1 (IntAct/BioGRID) [PMID 12234927, 14603323, 14752276, 15536641, 27432908, 28330616]; SMAD3 (IntAct/BioGRID/HPRD) [PMID 15798217, 21988832]; SOX5 (IntAct/BioGRID) [PMID 21988832]; SRC (BioGRID) [PMID 27485204]; STIP1 (BioGRID) [PMID 27432908]; TAF1 (BIND) [PMID 12808131]; TRIB3 (BioGRID) [PMID 20606298]; UBA52 (HPRD) [PMID 10827953]; UBB (HPRD) [PMID 10827953]; UBC (HPRD) [PMID 10827953]; UBE4B (IntAct/BioGRID) [PMID 28514442, 33961781]; USP11 (BioGRID) [PMID 28675297]; USP3 (BioGRID) [PMID 32415280]; USP7 (BioGRID) [PMID 32860838].
CDC25A interacts with VAMP8 (IntAct/BioGRID) [PMID 21988832]; VCP (BioGRID) [PMID 24429874]; WDR11 (BioGRID) [PMID 27432908]; WDR6 (BioGRID) [PMID 28675297]; XPO1 (IntAct/BioGRID) [PMID 21988832]; YWHAB (BIND/IntAct/DIP/BioGRID/HPRD) [PMID 7644510, 27432908, 28330616, 28675297]; YWHAE (BIND/IntAct/DIP/BioGRID/HPRD) [PMID 7644510, 14559997, 28675297, 30468767, 35271311]; YWHAG (IntAct/BioGRID) [PMID 27432908, 28330616, 28675297]; YWHAH (IntAct/BioGRID) [PMID 27432908, 28330616, 28514442, 28675297, 33961781]; YWHAQ (IntAct/BioGRID) [PMID 14559997, 15161933, 19289404, 28330616]; YWHAZ (IntAct/BioGRID/HPRD) [PMID 11912208, 15161933, 27432908, 28514442, 35271311].